Organism: Mus musculus
Source: miEAA, miRPathDB GO Cellular component mature

microRNAs (2):
mmu-miR-222-3p, mmu-miR-206-3p

microRNA set: centrosome
